Set: TG(14:1(9Z)/18:4(6Z,9Z,12Z,15Z)/22:1(13Z))
Species: Homo sapiens
Database: Harmonizome dataset HMDB Metabolites of Enzymes
Link: http://www.hmdb.ca/metabolites/HMDB48282
Set type: metabolite
Association: protein-metabolite associations by manual literature curation
Measurement: association by literature curation

Genes (34):
- APOA1 (apolipoprotein A1)
- APOA4 (apolipoprotein A4)
- APOA5 (apolipoprotein A5)
- APOB (apolipoprotein B)
- APOC3 (apolipoprotein C3)
- APOE (apolipoprotein E)
- CD36 (CD36 molecule (CD36 blood group))
- CEL (carboxyl ester lipase)
- CES1 (carboxylesterase 1)
- CETP (cholesteryl ester transfer protein)
- CPT1A (carnitine palmitoyltransferase 1A)
- CPT1B (carnitine palmitoyltransferase 1B)
- CPT2 (carnitine palmitoyltransferase 2)
- DGAT1 (diacylglycerol O-acyltransferase 1)
- DGAT2 (diacylglycerol O-acyltransferase 2)
- LIPA (lipase A, lysosomal acid type)
- LIPC (lipase C, hepatic type)
- LIPE (lipase E, hormone sensitive type)
- LIPF (lipase F, gastric type)
- LIPG (lipase G, endothelial type)
- LPL (lipoprotein lipase)
- MGLL (monoglyceride lipase)
- MOGAT1 (monoacylglycerol O-acyltransferase 1)
- MOGAT2 (monoacylglycerol O-acyltransferase 2)
- MOGAT3 (monoacylglycerol O-acyltransferase 3)
- MTTP (microsomal triglyceride transfer protein)
- P4HB (prolyl 4-hydroxylase subunit beta)
- PLB1 (phospholipase B1)
- PNLIP (pancreatic lipase)
- PNLIPRP1 (pancreatic lipase related protein 1)
- PNLIPRP2 (pancreatic lipase related protein 2 (gene/pseudogene))
- PNPLA3 (patatin like domain 3, 1-acylglycerol-3-phosphate O-acyltransferase)
- PNPLA4 (patatin like domain 4, phospholipase and triacylglycerol lipase)
- SLC27A1 (solute carrier family 27 member 1)
